Organism: Homo sapiens
Source: Enrichr library Reactome Pathways 2024
Set type: genes taking part in a curated pathway
Resource: https://reactome.org/download-data

Genes (11):
SECY, SODC, KATG, SECA2, SECE, SECD, SECG, SECA1, SECF, AHPC, SODB

Gene set: Tolerance Of Reactive Oxygen Produced By Macrophages
